Organism: Homo sapiens
Source: DisGeNET, curated associations
Class: Disease or Syndrome

Associated genes (11):
- ACTB (actin beta): score 0.30; CTD; 1 papers
- COL2A1 (collagen type II alpha 1 chain): score 0.30; CTD; 1 papers
- COL9A1 (collagen type IX alpha 1 chain): score 0.30; CTD; 1 papers
- COL11A2 (collagen type XI alpha 2 chain): score 0.30; CTD; 1 papers
- FGF3 (fibroblast growth factor 3): score 0.30; CTD; 1 papers
- GJB2 (gap junction protein beta 2): score 0.30; CTD; 1 papers
- GJB3 (gap junction protein beta 3): score 0.30; CTD; 1 papers
- LRP2 (LDL receptor related protein 2): score 0.30; CTD; 1 papers
- SLC26A4 (solute carrier family 26 member 4): score 0.30; CTD; 3 papers
- FADD (Fas associated via death domain): score 0.30; CTD; 1 papers
- IRX5 (iroquois homeobox 5): score 0.30; CTD; 1 papers

Disease: Sensory hearing loss
UMLS: C1691779
